Organism: Homo sapiens
Source: Rat Genome Database disease ontology annotations
Evidence codes: IAGP association of genotype and phenotype

Genes annotated directly (2):
- TASP1 (taspase 1): IAGP from ClinVar; IAGP from OMIM; IAGP from ClinVar PMID:25741868
- AFF2 (ALF transcription elongation factor 2): IAGP from ClinVar PMID:25741868

Disease: SULEIMAN-EL-HATTAB SYNDROME
This is an autosomal recessive multisystem developmental disorder characterized by hypotonia and feeding difficulties soon after birth, global developmental delay with impaired intellectual development and poor expressive speech, and a general happy demeanor. There is a distinctive facial appearance with microcephaly, thick arched eyebrows with synophrys, hypertelorism, epicanthal folds, low-set ears, broad nasal bridge, and thin upper lip.
Identifier: DOID:9000991
Synonyms: SULEHS; TASP1-RELATED DISORDER
Parent terms: is a syndrome; is a Multiple Abnormalities
